Porokeratosis disseminated superficial actinic 2
Homo sapiens, Enrichr library Rare Diseases AutoRIF Gene Lists

Set type: genes associated with a disease
Resource: https://amp.pharm.mssm.edu/geneshot/

Genes (26):
- ARPC3 (actin related protein 2/3 complex subunit 3)
- ASCL4 (achaete-scute family bHLH transcription factor 4)
- ATP2C1 (ATPase secretory pathway Ca2+ transporting 1)
- CGA (glycoprotein hormones, alpha polypeptide)
- CMKLR1 (chemerin chemokine-like receptor 1)
- CNP (2',3'-cyclic nucleotide 3' phosphodiesterase)
- CPM (carboxypeptidase M)
- CRY1 (cryptochrome circadian regulator 1)
- DSP (desmoplakin)
- GADD45A (growth arrest and DNA damage inducible alpha)
- GNG12 (G protein subunit gamma 12)
- IL12RB2 (interleukin 12 receptor subunit beta 2)
- ITCH (itchy E3 ubiquitin protein ligase)
- ITGB3BP (integrin subunit beta 3 binding protein)
- MAL (mal, T cell differentiation protein (MAL blood group))
- MVK (mevalonate kinase)
- NEGR1 (neuronal growth regulator 1)
- NMS (neuromedin S)
- PALM (paralemmin)
- PRDM4 (PR/SET domain 4)
- PWP1 (PWP1 homolog, endonuclein)
- RPE65 (retinoid isomerohydrolase RPE65)
- SART3 (spliceosome associated factor 3, U4/U6 recycling protein)
- SLC17A9 (solute carrier family 17 member 9)
- SSH1 (slingshot protein phosphatase 1)
- TXNRD1 (thioredoxin reductase 1)
